negative regulation of muscle organ development (GO:0048635)
Danio rerio, FishEnrichr library GO Biological Process GeneRIF

Set type: genes linked to the term through PubMed papers that mention both

Genes (16):
- 192346
- abcc5 (ATP binding cassette subfamily C member 5)
- dcbld2 (discoidin, CUB and LCCL domain containing 2)
- dhfr (dihydrofolate reductase)
- en2a (engrailed homeobox 2a)
- lbx2 (ladybird homeobox 2)
- mespba (mesoderm posterior ba)
- mkxa (mohawk homeobox a)
- mtf1 (metal-regulatory transcription factor 1)
- myod1 (myogenic differentiation 1)
- nfixa (nuclear factor I/Xa)
- pitx2 (paired-like homeodomain 2)
- ripply1 (ripply transcriptional repressor 1)
- sox6 (SRY-box transcription factor 6)
- tbx16l (T-box transcription factor 16, like)
- wif1 (wnt inhibitory factor 1)
